Organism: Mus musculus
Source: Alliance of Genome Resources curated wild-type expression
Aspect: anatomical structure

Genes expressed here (1):
- Mc2r (melanocortin 2 receptor): (TS28, RT-PCR) PMID:17170082

Structure: omental fat pad
Identifier: EMAPA:36904
Parent terms: is a fat pad
